Organism: Gallus gallus
Source: Gene Ontology annotations
Aspect: biological process
Evidence codes: IEA electronic annotation

Genes annotated directly (2):
- GMPPB: involved in, IEA
- GMDS: involved in, IEA

Further genes annotated to more specific terms (5):
- PMM1 (phosphomannomutase 1)
- GMPPA
- SLC35C1 (solute carrier family 35 member C1)
- PMM2 (phosphomannomutase 2)
- MPI (mannose phosphate isomerase)

GO term: GDP-mannose metabolic process
The chemical reactions and pathways involving GDP-mannose, a substance composed of mannose in glycosidic linkage with guanosine diphosphate.
Identifier: GO:0019673
Synonyms: GDP-mannose metabolism
Parent terms: is a nucleotide-sugar metabolic process
Child terms with annotated genes: GDP-mannose biosynthetic process (5); 'de novo' GDP-L-fucose biosynthetic process (2)
